# Batf3 (basic leucine zipper transcription factor, ATF-like 3) (part 1 of 2)

Organism: Mus musculus
Source: TFLink, small- and large-scale evidence

Targets (7262):
Magi3, Pop4, Srp68, Cic, Ddx6, Bnip3l, Dna2, Pbrm1, Gm9903, Kctd5, Lin7b, Rexo5, Rfc2, Ttll8, Bad, Tmx1, Cep76, Pex1, Brd10, Rnasel, Ociad1, Aplf, Atp1b1, Gbp6, Hirip3,
Ank2, Smarcd1, Nubp1, Tmcc1, Glcci1, Ankrd13c, Zbtb11, Hyal2, Arrdc1, Mfn1, Slc41a2, Prkcb, Ifnar2, Lamp1, Rasgrf1, Tada2b, Mxi1, Rell1, Gcc1, Polr2a, Rasa4, Gm9945, Serpinc1, Slx4, Gimap5,
Lctl, Sco2, Slc25a20, 1700019A02Rik, Dnttip1, Nipsnap1, Ltbp4, Atp6v0d1, Chmp3, Fam117b, Ccdc126, Pop5, Pdia3, Ttll12, Prkcz, Pdcd6ip, Kdg4, Cct4, Tiam1, Akap11, Egr3, Ly75, Aox1, Mllt6, H2az2,
Dock4, Rpap2, Chst14, A530064D06Rik, Utp25, Utp6, Mertk, Scn1b, Zfp300, Usp19, Mtfmt, Lta4h, Igsf9, Sptan1, Cgas, Mapk12, B4galt3, Hectd3, Elp2, Fam53a, Cited2, Ptges3, Svbp, Dpep2, Pgbd5,
Gnpda1, Camk1d, Chst10, Nxf1, Pold3, Slc13a3, Med7, Ctla2b, Emp2, Snx5, Pcgf5, Hvcn1, Med27, Mien1, Atl2, Hes5, Mia2, Psmd12, Rgs10, Rpl24, Ap2m1, Cbfa2t2, Urb1, Polq, Mtch2,
Kif14, Dnmt1, Nr4a1, Bfsp2, Cep68, Tbc1d31, Rufy4, Crybg2, Smim11, Rassf5, Fastk, Pip5k1a, Dus3l, Agfg1, Chmp2b, Prpf38a, Ttc21b, Psmc4, Zfp277, Pi4ka, Capns1, Myl6, Ints7, Spag4, Chaf1a,
Faim, Map2k1, Srsf4, Entr1, Plod3, Rps27l, Ttbk2, Atrnl1, Sptbn4, Trpm4, Rac1, Arf2, Dgcr2, Ercc8, Cmss1, Nfam1, Castor2, Yjefn3, B9d1, Vps35l, Washc3, Pard6g, Stxbp2, Trim80, Rbbp8,
Mindy2, Snx3, Scmh1, Rala, Cd14, Fbxo7, Odad4, Filip1l, Casp2, Ndufa12, Stx3, Plk3, Rab11fip5, Smurf2, Chrm3, Rbm4b, Dnah1, 4930579F01Rik, Atad3a, Gna11, Fam234a, Ccnl1, Dnmt3a, Myd88, Hcn1,
Bsdc1, Pheta2, Kctd17, Dus1l, Greb1l, Sfr1, Cetn4, Bmi1, Ptges3l, Heg1, Gbp2, Pnisr, Slc39a9, Lyst, Hspg2, Topbp1, Ccdc15, Zfp292, Dis3l, Dnai7, Exoc3l4, Dyrk1b, Tmem270, Rbm6, Capn7,
Dnajc11, Arpp19, H3c2, Morc2a, Crebrf, Dph5, Zfp512, Cox11, Ptbp1, Zdhhc6, Hsd17b12, Rsrp1, Bloc1s1, Pdcd1, Hey2, Ddc, Tbc1d22a, Osgepl1, Icam5, Zfp143, Herpud2, Herpud1, Clcn3, Mtmr3, Ildr1,
Klhl21, Traj16, Yme1l1, Lrrc45, Ptpn12, Ptpn4, Stn1, Rbm18, Rnf222, Tbpl1, Lrrc20, Bcor, Dclre1b, Depdc5, Retreg2, Gas2, Epn1, Ahi1, Iscu, Fam168b, Rcbtb1, Birc2, Mcur1, Tcof1, Dhdds,
Ints14, Ing4, Hspe1, Hand2, Fdxr, Cnot8, Bloc1s6, Zfp28, 9930111J21Rik2, Uba3, Ccnl2, Gm10643, Mrnip, Stk32c, Plcd1, Rfng, Mrpl41, Nemp2, Arb2a, Arl15, Prpf6, Parp14, Dpm1, Zkscan5, Zbtb38,
Unc93b1, Gatad2b, Dstyk, Xbp1, Brpf3, Cyb561a3, Itgb1bp1, Uqcc5, Agps, Primpol, Mrpl9, Rad51ap1, Soat1, Khdc4, Ccdc107, Tmem266, Man1a, Zfp90, Rps5, Fbxo5, Mon1a, Nudt21, Armc10, Snrpa, Pfkfb1,
Usp1, Rnf149, Ttc39a, Pigk, Gtf2f1, Gse1, Fam120c, Zkscan1, Nt5dc3, Dnajb2, Avpi1, Rbpms, Clcn6, Mtbp, Jph4, Zc3hc1, Rnf26, Azi2, Dlg2, Zfp263, Ptpn5, 9430015G10Rik, Il1r1, Tfe3, Cfap45,
Rnf31, Trmt11, Ankle1, Lrrc8b, Ppm1m, Tmx3, Bach1, Yeats4, Hoxc10, Hnrnpd, P4ha1, Rps9, C1galt1c1, Spmip7, Cdan1, Fam241a, Phgdh, Map4k2, Hk2, Trps1, Slc16a1, Antkmt, Pik3r3, Tradd, Clec12a,
Fgd1, Cdk6, Utp14b, Sco1, Esrra, Mrpl35, Prkag2, Homer1, Ulk4, Phykpl, Il6, Rps12, Mettl18, Tst, Gle1, Smc4, Dnajc28, Mix23, Wnt3, Snx25, Sfrp4, Atp6ap1, Igf2r, H2-DMa, Hacd2,
Lix1l, B3gnt5, Camk2b, Zfp668, Syt12, Apc, Polr2l, Sbno1, Gemin2, Fam161b, Mdn1, Pgrmc2, Ermn, Gad2, Vsig10, Zbtb20, B3galnt1, Lcmt2, Aptx, Rpl37a, Eps15, Ube3a, Tmem165, Bltp3a, Bpgm,
Npm1, Smad4, Mms22l, Cep104, Rufy3, Rwdd3, Ftsj3, Fam234b, Arrdc4, Acsl4, Cops2, Snapc5, Otub1, Galk2, Sirpa, Uck2, Tdg, Tmem18, Cog3, Ppil3, Psmd11, Chchd7, Ptgr3, Ptpa, Fa2h,
Snai3, Zfp318, Lrrc75a, Tmem201, Angptl4, Mtmr10, Caap1, Traj37, Derl3, Rgs14, Otulin, Cxcr4, Rrp1b, Arhgap32, Trnt1, Zfp422, Cd274, Mrc2, Slc39a14, Srsf5, Spidr, Irf8, Madcam1, Simc1, Mcam,
Map2k6, Lrrcc1, Tmed5, Stra6, Samd14, Cav2, Slc25a13, Exosc2, 4930524J08Rik, Dhodh, Zfp871, Tyw5, Ndufa13, Mtg1, Tec, Rdh11, P4htm, Ubash3b, Pgam5, Gm44503, Dnajc10, Ddrgk1, Cct6b, Cd40lg, Trp53bp2,
Wipi1, Dcaf10, D16Ertd472e, Fyb1, Lrif1, Stmn1, Arcn1, Chfr, Snx27, Myo19, Shmt1, Osbpl11, Ep300, Ap5z1, Pkp2, Slc38a10, Fnbp1, Cd69, Syt14, Aqp3, Rsu1, Gm20441, Smad2, Grm8, Srrm3,
Usp44, Catip, Pacsin3, Cdk5rap1, Cpa5, Fank1, Tmub1, Dctpp1, Brd4, Slco4a1, Pdcd10, Rnf8, Abcc4, Psmd4, Tmem179b, Jagn1, Slc39a13, Rfxank, Pdlim5, Drg1, Bub1b, Bmpr1a, Hdgfl2, Frs3, Fbxo3,
Rps17, Tmem161a, Gm527, Usp10, Cip2a, Arhgef9, Zfp956, Zw10, Ppm1j, Ergic2, Pou2f2, Polr1f, Pex11b, Cnot6, Fbxl3, Garin3, Crat, Ccl4, Eci2, 4930550C14Rik, Mex3c, Pals2, Parp16, Rad21, Cenpk,
Rplp0, Siah1b, Zbtb5, Pdpk1, AI987944, Psph, Cep250, Mpz, Zc3h14, Rap1gds1, Tefm, Ifit1bl2, Ggta1, Pierce2, Mier1, Pank4, Fam89b, Tspyl1, Zfp251, Ccl3, Tmem106c, Leprotl1, Nsf, Ankrd13d, Kif20b,
Plcd3, Uap1, Wdfy1, Atox1, Vps36, Exosc8, Rnf44, Parp4, Zwilch, Zfp667, Ccny, Cfap57, Ccdc148, Zfp874a, Gimap1, Scfd1, Trbj2-1, Chmp5, Sun1, Ube4a, Ppp3ca, Bicd1, Clspn, St6galnac6, Dmtf1,
Gmppa, Ift27, Clip1, Vamp5, Slc9a9, Asb6, Sumf1, Gas2l3, Vps53, Zeb1, Ndufaf2, Zfp35, Fam171b, Mcm2, Prkra, Kdm1b, Gpbp1, Mzf1, Skida1, Skap1, Rbck1, Blnk, Uckl1, Mrps6, Tm9sf1,
Smcr8, Coq10b, Kif18a, Ino80, Hdlbp, Ero1b, Ppie, Actn3, Hectd2, Nt5c, Slc37a3, Got2, Hspb1, Noc4l, Sdha, Wrn, Hnrnpc, Zfp800, Ighm, Gnat1, Mrpl30, Rpl10, Abcd1, Nfia, Mlf2,
Ifi209, Sgsm2, Rhou, Knl1, Acox3, Htatsf1, Nol10, Rrp36, Alkbh5, Slc20a2, Zbtb26, Mrps22, Ndfip2, Adam10, Ltv1, Etv6, Atp6v1d, Kidins220, Ccdc71l, Ticam2, Api5, Kctd9, Trim44, Pdlim7, Baiap2l2,
Ndufb2, Fndc3b, Ptms, Minpp1, Rgs9bp, Jdp2, Itsn1, Sirt6, Snx10, Styxl1, Sar1a, Ttc4, Slc25a45, Cntln, Vps8, Romo1, Srgap1, Cnbp, Ano8, Dhrs7, Vwf, Mrpl48, Med15, Cnnm4, Pfkfb4,
Chd6, Pde4dip, Gstz1, Gpt2, St8sia4, Chst12, Ranbp1, F2rl2, Tmprss7, Sp3, Zfp57, Rpl14, Tnfrsf23, Nr1d2, Gtf3c2, Exoc6, Exd1, Bag5, Cgref1, Gcn1, Flvcr2, Wac, Mogs, Zc3h12a, Hexim2,
Glg1, Fdxacb1, Atic, Srrm1, Gm10699, Purg, Chmp7, Zfp740, Lmtk2, Plcl1, Zfp607b, Adamts17, Nr6a1, Trim35, Dock9, Ldhb, Supv3l1, Sdhaf4, Prorsd1, Rsad1, Rpl37, Gla, Zfp282, Zhx1, Polr2i,
Memo1, Lmna, Oser1, Fahd2a, Lrrc28, Rab11fip1, Mrpl18, Atp5f1c, Zfp1006, Spg7, Rgs3, Nfkb1, Gng12, Ttc33, Klf3, Hnrnph3, Rprd1a, Phax, Npcd, Dgcr8, Spc24, Insl3, Dbnl, Tbc1d19, Bag3,
Acsf3, Itga2b, Pphln1, Ckmt1, Traf7, Ipo8, Gpalpp1, Gfpt2, Abca6, Ctla4, Gtpbp1, Sh3bp5, Ctu2, Mrpl54, Prss36, Gm27021, Mllt11, H2bc4, Alg2, Trmt112, Zfp91, Dars2, Mettl17, Fam91a1, Babam1,
Tax1bp1, Per3, Stim2, Pum2, Atr, Tubb2b, Maf, Tars1, Rdh5, Ywhaz, Flot1, Tha1, Mtmr4, Mpzl1, Phtf2, Usp24, Cacna1s, Vgf, Gm11042, Irf2, Akap13, Dusp28, Sh3bp4, Slc25a35, Mt1,
Gata3un, Tamm41, Usp39, Rpain, Helb, Ankrd54, Nufip1, Tcerg1, Rnf146, Gpr33, Rnf5, Ndufs2, Mprip, Eif2b1, Tars3, Ngrn, Rab8a, Ly6a, Tprkb, Orc1, Zc3h6, Tgfbr1, Pafah1b1, Tbc1d5, Tsg101,
Reep6, Pjvk, Tiparp, Tjp2, D8Ertd738e, Cyren, Zbed4, Hjurp, Eif4e, Ube3d, Xab2, Garin5a, Pls1, Sap30bp, Eif3i, Rpgrip1, Them4, Dsel, Hs3st6, Sv2c, Pou3f2, Il16, Coq7, Rab12, Cep55,
Coa5, Rapgef2, Tomm7, Oit3, Kat2b, Rab27a, Ddx19b, Tnks, Rpl27a, Cfap20, Parn, Atg13, Kctd20, Map3k10, 1700028J19Rik, Rpl11, Sys1, Slco5a1, Gm42688, Poldip2, Mcm7, Obsl1, Timm17a, Spryd3, 4933424G06Rik,
Rabgef1, Hs1bp3, Fam76a, Pomgnt1, Fgf2, Ccdc93, Ehf, Ccdc13, Ctnna3, Cap2, Bbs4, Dock6, Ptgir, Jade1, Fnip1, Ift172, Sfxn1, Yipf6, Mrpl32, Rhoj, Gm28044, Wbp1l, Vps25, Dhx16, Slc36a4,
Neurl1a, Kctd6, Strn4, Rab1a, Cep83, H2ac20, Vegfc, Tubgcp2, Upf1, Sh2d2a, Klhl28, Ndufb5, Agap1, Nrg2, Prdm15, Bckdhb, Synm, Sec61g, Hspa1b, Wdr93, Lmnb1, Ndufaf7, Itga7, Ikzf4, Ak2,
Mast1, Cdca5, Tex30, Zfp511, Angel1, Polg2, Axin1, Cbx1, Yae1d1, Fhip1b, Stam, Rc3h1, Spcs2, Tmem100, Gja1, Chd9, Exosc9, Prr12, Neto1, Zdhhc16, Rabl3, Yif1a, Akr1b1, Rps19bp1, Tnp2,
Amz1, Lrrc51, Gm49486, Stard9, Mrpl44, Gpr160, Amigo3, Pros1, Vwa8, Atg4c, Orc3, Opn3, Marcks, M6pr, Emc4, Abcf1, Mcph1, Plgrkt, Nfat5, Plekhf2, Tnks2, Ppm1e, Urb2, Gabpb1, Slc1a2,
Sack1g, Anapc2, Hsp90aa1, Sec11c, Ferry3, Lilrb4a, Ryr3, Eif4g2, Ip6k2, Rab39a, Eef1akmt3, Ckap2, Stfa2l1, Arid4a, Nrn1, Det1, Mvk, Usp6nl, Neu1, Rmdn3, Eloa, Skp1, Tex10, Tmem123, Nudc,
Ttll13, Rps3a1, Sec24c, Pafah1b3, Samsn1, Coa4, 4931422A03Rik, Hsd17b10, Tulp4, Greb1, Lpp, Wdr26, Carinh, Mlx, Dpy19l4, Mrrf, Adat1, Tgfbrap1, Nefh, Cxxc1, Nr4a2, Map3k7, Ivns1abp, Zfp719, N4bp2,
R3hdm4, Rpl34, Mrps5, Iqgap1, Flii, Glrx, Spred2, Srebf1, B4galnt3, Gm11168, Otulinl, Oip5, Capza1, Mis18a, Mettl4, Tspan9, Eif4ebp1, Tbc1d15, Cramp1, Sesn2, Arid4b, Tasl2, Gan, Btf3, Ndufs3,
Scai, Acat2, Zc3h8, Olr1, Mfap1a, Ifi211, Lca5, Supt3, BC024978, Got1, Cyp11a1, Itpripl1, Clec1a, Ifi204, Btg2, Npepl1, Kif15, Tfeb, Aifm1, Eif2s3x, Tyw3, Foxj2, Arpc5, Trpv2, Polr2d,
Rufy1, Ube2j1, Sbf1, Plk5, Ccdc124, Mapk11, Tspan3, Rasal3, Inafm1, Heatr5b, Tm7sf2, Zfp281, Arhgef17, Pask, Ubp1, Tbrg4, Arl14ep, Ccnyl1, Srsf7, Nprl2, Vamp2, Zfp715, Mapk1ip1l, Arhgap25, Slc31a1,
Pja1, Ikbkb, Ago2, Txndc11, Elp5, Fbxo10, Arap3, Leng8, Gm5475, Tnk2, Pfas, Ltk, Neu3, Ube2s, Rnf157, Arhgef39, Lrrc49, Zyx, Drd5, Dip2b, Foxl1, Hap1, Cytip, Dusp8, Tbc1d14,
Ap1s3, Abca5, Ppp1r12c, Ttk, Rpl22l1, Paxbp1, Acat1, Cdk17, Sos2, Cd24a, Prpsap1, 2610318N02Rik, Trim39, Lrsam1, Mtmr6, Golph3, H2ac18, Tmem116, Lcp2, Lztfl1, Prpf40a, Csnk1d, Tgfb3, Rasa1, Inpp5b,
Gas2l1, Rps20, Crygn, Trim67, Cimap2, Abt1, Sf3b4, Rin2, Asf1b, Hilpda, Actr3, Plagl1, Marchf2, Inpp5k, Cfap61, Tvp23a, Eepd1, Rcor2, Arhgdib, Vwa5b2, Chmp1a, Cant1, Exosc7, Rdh16f1, Ap5m1,
Zbtb7b, Polr3c, Atxn2, Zfp46, Chek2, Isy1, Zfp830, Mphosph9, Unc13a, Il24, Napepld, Cdv3, Dpm2, Parg, Ptma, Plekhg3, Npc2, Slc41a3, Cblb, Gm8369, Lmbrd2, Foxred2, Zfp87, Cdk2, Bend6,
Tbcc, Tbp, Mitd1, Nrbf2, Exosc3, Ilrun, Ninl, Erp44, Syne2, Cdkal1, Strbp, Fam111a, Vps33a, Ino80c, Cox18, Ralgapa2, Ssh2, Rgs1, Clec2d, Ssna1, Trmt5, Atg14, Grik4, Man2c1, Tmem101,
Cmya5, Slc35h1, Krt13, Pabir1, Slc16a3, Snx15, Pabpn1, Atg101, Marf1, Msra, Uqcrc1, Tnni2, Ppp1r11, Mrps21, Bbs10, Kmt5a, Ptges2, Atad2, Arl6ip1, Zmynd19, Elob, Arid5a, Casc3, Ffar2, Cln3,
Mark2, Hycc1, Apbb2, Itpr3, Ppard, Tspan8, Egr2, Rab34, Zfyve1, Ap2b1, Scly, Rhbg, Cd200r3, Qtrt2, Hspa9, Nmnat3, Samd8, Acp2, Cry2, Eif2ak4, Zscan25, Rfx7, Ctdsp1, Phlpp1, Tsga10,
Tcf7, Rbbp9, Itgb1bp2, Smim20, Relt, Slc72a1, Prkar1b, Zfp61, Aspm, Nim1k, Matn2, Ppp2ca, Ndufs6, Tob2, Elapor1, Ndufs1, Agpat5, Socs4, Igf2bp3, Rps24, Rps6ka1, Cacybp, Amdhd2, Cnot7, Rps14,
Tfb2m, Mpg, Tfap2c, Nipbl, Ubxn7, Ptpro, Upp1, Zfp655, Cenpw, Faf2, Phyh, Cox20, Fam76b, Plch2, Il20rb, Acsl1, Ppm1d, Nucb1, Fam120b, Cpped1, Cd320, Hikeshi, Wrap73, Adnp2, Rpf2,
Sptlc2, Arl3, Mpc2, Ramacl, Numbl, Gprc5a, Ndrg4, Atp8b2, Hibadh, Rtn3, Bag1, Nr2f1, Nfkbie, Phxr4, Rpl5, Bcl10, Mrpl24, Dnm1l, Glmn, Comtd1, Zswim7, Ptgs2, Clstn3, Rhoh, Rbm15b,
Prdx2, Isca2, Mllt3, Otud7a, Ccdc40, Sucnr1, Fig4, Cflar, Dnaaf5, Dnajc9, Tmem198, Dok2, Chrd, Zfp950, Kat14, Dnai4, Sec62, Il2rb, Kdm6a, Taf11, Scrib, Pik3cg, F8, Dennd1b, Rnf111,
Rab6a, Plekho2, Lrrc8d, Igtp, Zfp41, Psme4, Gfus, Gss, Rnf34, Mmp10, Cutc, Xrra1, Fundc2, Rasgrp2, Tapbp, Wscd2, Uggt1, Herc1, Mterf3, Adrb2, Rps8, Spink10, Gm43738, Oxnad1, Pip5k1c,
Tomm22, Lmbrd1, Gfod1, Kdm3a, Brix1, Gm16181, Plpp6, Zfp882, Ccdc138, Dkkl1, Slc6a20b, Rpl6, Anapc10, Zfp595, Spx, Pabpc4, Slc35d3, Wipf1, Rnf20, Stpg1, Zfp65, Usp42, Gimap9, Psmd10, Unc13b,
Gga2, Smarca4, Casp8ap2, Becn1, Phf3, Leo1, Kctd2, Mkrn1, Eef2kmt, Asb7, Zfp747, Zbtb18, Rnf11, Atl1, Tsnaxip1, Psmc5, Jmjd1c, Med9, Hnrnpdl, Abhd17a, Ncstn, St13, Idh1, Rgcc, Coro2a,
Ints6l, Rnpc3, Fam149b, Ahctf1, Abcb1b, Lck, Pacsin2, Slc25a5, Mcm10, Pcmtd1, Zfp235, Fuca1, Oxa1l, Slamf8, Itpka, Pigl, Kansl1l, Cep97, Ctsl, Hdac1, Surf2, Coro1a, Avil, Pgm1, Rbm5,
Polr1a, Prdm4, Setdb2, Nfkbid, Kif3a, Nhp2, Enpep, Eno4, F2rl3, Dcaf4, Inca1, Pet117, Sec13, Zp3, Spryd7, Rpp40, Arap2, Dock10, Inpp1, Med14, Naaa, Polr1c, Ypel3, Peli1, Rundc3b,
Snrpg, Dtl, Eif3j1, Parp2, Coil, Pced1a, Sord, Traj19, Mroh8, H2-M10.2, Zcchc8, Msh6, Eif5a2, B230217C12Rik, Eif4enif1, Mmaa, Wwox, Mtg2, Rnf170, Arhgap11a, Nek6, Fkbp8, Emc1, Dusp4, Arhgdia,
Spry1, Tmem39a, Dop1b, Brd9, Slc45a4, Ptrh2, Dgcr6, Ints11, Uspl1, Snx11, Fh1, Ccrl2, Tbkbp1, Ints5, Card19, Gask1a, Gm26938, Aimp2, Svil, Maml3, Atxn3, Arf5, Fastkd3, Pou2f1, Mcub,
Tubb5, Thap3, Elovl6, Mt-Cyb, Psmd9, Pbxip1, Fancf, Zfp397, Wdr43, Dnaaf1, Cops7a, Irag2, Maml2, Cdkl3, Rpl26, Fryl, Xkr5, Cul5, Gtf2a2, Gtf2a1, Myo1c, Atp5f1d, Pacs1, Eif2s1, Lyrm4,
Thap1, Atg3, Tmtc2, Cldnd1, Stt3a, Mgarp, Flt4, Polr1has, Abcg2, Ankrd22, Fes, Zfp27, Gngt2, Fgr, Phkg2, Abi3, Trim23, Golga7, Gtf2i, Rab2b, Wasl, Cnot12, Tnpo3, Zfp157, Kars1,
Robo3, Pigt, Anxa5, Serpinb9, Zscan22, Dnaja2, Erlec1, Ccdc59, Smim24, Pcnx3, Ccdc63, Catsper2, Fubp1, Eogt, Trpm7, Rdm1, Rab3gap2, Nup205, Crnkl1, Psip1, Il18rap, Clptm1, Fbxl4, Zswim9, Enah,
1810024B03Rik, Zfp184, Gpr137c, Ly6e, Atp5mc2, Ccdc62, Pias4, Sla, Cdca3, Focad, Rccd1, Klf9, Abcd3, Ccdc112, Pik3r2, Cfap36, Taf4b, Zdhhc13, Calr, Uqcc3, Sec24d, Fxyd5, Prpf18, Asb13, Dgkg,
Fam133b, Zfp414, Wars2, AY074887, Slc5a3, Ebf2, Ddt, Strada, Tmem64, Insig1, Tg, Samd10, A3galt2, Mib1, Mrpl34, Ift57, Slc6a21, Grhpr, Kif2c, Tmem140, Cert1, Ap3m2, Tubb2a, Adcy7, Kif1c,
Zfand2a, Wdr76, Dhrs9, Zeb2, Pax6, Evi2a, Rgs16, Osm, Hsp90b1, Abca3, Kdm4a, Hp1bp3, Proser1, Acbd7, Commd8, Eftud2, Slbp, Zfp652, Slc60a2c, Ppp1r21, Nuak1, Oga, Carm1, Mto1, Tut1,
Gna13, Atxn7l3b, Nudcd3, Ube2a, Rgs18, Ccl17, Ykt6, Cimip5, Fam117a, Gpr137, Klre1, Vangl2, Prr14l, Akr7a5, Tatdn2, Slc35e3, Rnase6, Rab3gap1, Runx3, Dpp8, Mboat1, Kctd7, Foxk2, Dhx58, Upp2,
Vgll4, Top6bl, Hsd17b4, Gimap7, Pik3c3, Riox2, Xpo7, Slc22a5, Itgal, Dimt1, Fermt1, Rilpl2, Mosmo, Coq3, Il3, Tmem65, Tram2, Psme3, Gm10722, Eid2b, Aig1, Itih5, Slc37a2, Eif2b5, Eif1,
Kcnma1, Zscan12, Coq6, Mtch1, Rab28, Tal1, Dcakd, Tlcd1, Rnf122, Ifi203, Racgap1, Numb, Abtb1, Ovol2, Slain2, Tmem184b, Snrnp35, Zdhhc20, Yars2, Ptpdc1, Kdm5d, Smg8, Pnkd, Cdnf, Acer3,
Gpr107, Xkr6, Gm5464, Dera, Bclaf3, Ap1g1, Pim3, Ndrg3, Stil, Wbp4, Nupr1, Cebpg, Gba2, Uba6, Hhex, Cnnm3, Exoc3, Rasal2, Spef1, Pde7b, Zmynd10, Klrd1, Ighmbp2, Ankle2, A830031A19Rik,
Coprs, Zfp362, Kpna3, Fxr1, Ikbke, Mgat4a, Agk, Asphd1, Cfap410, Fabp5, Aurkaip1, Or13a19, Dmap1, Ccin, Pef1, Retreg1, Rhbdd1, Evl, Haghl, Commd1b, Trbj1-3, Med16, Sft2d1, Egln2, Sugp1,
Ctsb, Pttg1, Gfi1b, Paqr3, Sox21, Enthd1, Scap, Phf11a, Nop58, Abr, Rsrc2, Gapt, Klhl15, Gm28053, Elp4, Ninj2, St3gal2, Dpf1, Elmod2, Ddi2, Tango2, Entpd1, Atp5po, Cop1, Mtrr,
Mrpl57, Ppp5c, Alkbh7, Aloxe3, Zmym3, Uba7, Taf1c, Cdc42se2, Mus81, Sarnp, Camsap2, Atg4a, Klhl11, Hells, Erlin2, Ndc80, Retreg3, Slc12a4, Zfp526, Tspan17, Braf, Usp21, Fam20c, Rplp1, Tnrc6c,
Cyp2d22, Nr1d1, Fam221a, Ilf3, Ube4b, Clybl, Cwc15, Lman1, Camk2n2, Nrm, Btbd10, Dele1, Batf2, Vps37b, Dgkz, Nsmaf, Rundc1, Ybx3, Wdr82, Scnn1g, Hspa2, Lmo2, Ccdc18, Dpysl2, Nfe2l3,
Dkc1, Cd74, Siah2, Washc4, Khsrp, Rnft1, Kbtbd2, Gigyf2, Psmd14, AA474408, Aimp1, Zranb3, Srfbp1, Clpx, Bin2, Pign, Fam53c, Zswim1, Dda1, Tsen2, Fam98c, Zfp148, Hmgxb4, Lig4, Ascl5,
Snx8, Ncoa2, Rps6ka4, Pim2, Arhgap30, Uhmk1, Arhgef6, Dtwd2, Prrg2, Lamp2, Ebna1bp2, Ifna4, Frat1, Mtrf1l, Ccnt2, Lpin1, Tuba4a, Mettl13, Kifbp, Cherp, Cdc23, Rab42, Nek4, Mtcl1, Tnfaip3,
Emp3, Mctp1, Il21, Dpy19l3, Creb3l2, Gabpb2, Inka2, Atp5mc1, Ppp1ca, Hmx3, Recql4, Cenatac, Cdyl, Rpl23, Ppp4r3a, Lin54, Prss16, Irf5, Ier5, Mrps26, Abraxas1, Orc2, Ca13, Sf3b3, Abhd17c,
Dnajc1, Ttyh3, Sv2a, N4bp2l2, Pycr3, Synj2, Rmp64, Rbm34, Ccr1, Arhgap22, Nthl1, Ccdc85c, Erc1, Palm3, Mettl22, Marchf10, R3hdm1, Clasp1, Zfp367, Por, Bnip3, Paip2b, Zfp120, Junb, Mrpl12,
Gabarapl2, Glb1l, Ecm1, Snx24, Thumpd3, Vps26b, Gatad1, Sec23a, Col4a1, Crkl, Pqbp1, Srp72, Tmem167, Rwdd4a, Riok2, Slc25a40, Chst11, Nkg7, Fam187b, Krt26, Ppa2, Gckr, Rida, Pttg1ip, Srsf1,
Mettl15, Abhd4, Dcbld2, Dzip3, Get1, Zfp62, Acap2, Esyt2, Rtn4ip1, Plekha4, Gnpat, Ola1, Rab5if, Ywhab, Rhoq, Nosip, Syce2, Psma4, Sdhc, Pdcd2, Gpn2, Tmem185b, Itgb1, Plpbp, Nherf1,
Pogz, Nfkbia, Ext1, Pelp1, Gm28042, Ctbp1, Gin1, Txnl4a, Dnajc2, Gpnmb, Borcs8, 4933430I17Rik, Wsb2, Ddx18, Cripto, Smim8, Dync2i1, Rpl18, Creb3, Ctr9, Klhl12, Ada, Runx2, Tox2, Bivm,
Guk1, Xpc, Cox15, Cdkn2a, Pdcd7, Apip, Il10rb, Eya3, Spata32, Nrip1, Rpn2, Dzip1, Snupn, Samd11, Kcnq3, Nemp1, Pitpnm2, Vegfb, Oxld1, Itga4, Rsf1, Btbd9, Abca17, Kiaa1522, Asf1a,
Cfap184, Zfp341, Dctn1, Anapc1, Pnn, Atg7, Cacnb2, Yif1b, Rlf, Sntb1, Sumo3, Gpr157, Traip, Dnpep, Ptp4a1, Trappc12, Ajuba, Tsku, Ctps2, Sdhaf3, Tuba1b, Ubxn2b, Vrk2, Wsb1, F930017D23Rik,
Tsr1, Cdkl4, Aup1, Alg5, Prpf40b, Mylip, Nudt1, Tbce, Ccdc17, Ptov1, Brme1, Ndufv1, Bst2, Vcam1, Meig1, Mrfap1, Pcf11, Camkmt, Oosp1, Ndufs7, Tmem220, Camta1, Kcnh4, 2310033P09Rik, Mrpl3,
Abcf3, Eva1a, C1ra, Gpr141b, Dbn1, Septin9, Nuak2, Plcg2, Dnajc8, Zfp959, Ntn5, Amn1, Lsm3, Ager, Cldn4, Aars1, Paqr8, Rab18, Myg1, Sypl1, Slc30a2, Micall2, Ldb1, Zfp407, Nup85,
Clec7a, Fcho1, Exoc8, Amfr, Cdca8, Celf5, Dusp19, Traj26, Slc35d1, Jup, Txnip, Sec22a, Eloc, Mtx2, Kat8, Zfp790, Psmg3, Aco2, Slc29a3, Rhbdd2, Sox8, Acd, Sh2b2, Borcs6, Nudt3,
Necap1, Ift140, Wdr1, Hbs1l, Ube3b, C730034F03Rik, Smyd4, Ccndbp1, Fam171a2, Tbc1d1, Mbtps1, Nsg1, Nsun2, Kcnk7, Meis2, Tbcd, Cd300a, Fra10ac1, Cd1d1, Hoxc5, Mtnd2, Tigd3, LTO1, Slc9b2, Esrp1,
Shroom3, Qsox1, Ablim3, Rbm39, Cers5, Crbn, Mypop, Atp5pb, Mief1, Apbb1ip, Cst3, Nipal1, Mdfic, Tmem156, Gm26596, Eif4a3, Rint1, Adck1, Flt3l, Klc4, Fam220a, Igsf11, Zfp51, Zbtb32, Smim26,
Csnk1g3, Zfp664, Coq5, Selenos, Pcmtd2, Strip1, Ptk2, Ubac2, Ckap2l, Pogk, Crlf3, Cplane1, Dazap1, Ythdf3, Bcl2l1, Irf3, Rab35, Ugp2, Rpgr, Sh3bp2, Cwc27, Isg20, Kat6a, Neil3, Tnfsf4,
Cul3, Abcd4, Zfp644, Epg5, Senp1, Baz2b, Zbtb40, Exoc5, Acacb, Lrwd1, Cep19, Wdr11, Kpna4, Rrad, Tns1, Ccr8, Tbc1d10c, Ccdc134, Mef2c, Cntd1, Rbm7, Mfsd11, Dnajb5, Fbxo11, Syf2,
Kif21b, Lcmt1, Tyro3, Abhd18, Katnb1, Mmab, Rfx3, Fbxo34, Ccr9, Podxl, Timeless, Lhx2, Wdr7, Mgme1, Phb1, Lilrb4b, Tnfrsf8, Nmt2, Ptcd2, Leprot, Dock5, Pianp, Vrk3, Pik3r5, Gatb,
Lrig2, Spag9, Bspry, Gon7, Tbck, Polr3a, Usp36, Elp3, Il31, En2, Traj25, Trp53inp1, Ndufa2, Nono, Tspan32, Wdr89, Cct8, Ddx24, Tyw2, Phf5a, Gatd1, Uba2, Zfp11, Mrpl16, Tfcp2,
Smarce1, Slc35a5, Clk2, Cd47, Cnpy3, Prtn3, Gcat, Ankrd37, Egln1, Ccl9, Gon4l, Atp5f1e, Cnep1r1, Gm3336, Ctss, Il9r, Ppig, Fcrlb, Cops8, Hps1, Cnpy4, Pole4, Ca2, Nfe2l1, Rpl23a,
Tsfm, Mcfd2, Ankmy2, Csrp1, Actn2, R3hdm2, Ddb2, Coq4, Fbh1, Dync2h1, Bcdin3d, Gaa, Txndc16, Shprh, Pcmt1, Sp100, Hic1, Derl1, Scand1, Bmyc, Kctd10, Rars2, Klhdc10, Mob2, Pbx4,
Mphosph8, Adgb, Hoxa1, Ak4, Cuedc1, Zbtb10, Zbed6, Cdkn2c, Nxf7, Mtf1, Anapc7, Nup214, Nos1ap, Prrg4, Ints6, Spata6l, Sqstm1, Mocs3, Fbxl9, Lgmn, Stx8, Arhgef11, Atp1b3, Lats2, Cdc25b,
Wdr46, Atp1b2, Podn, Utp18, Rnf7, Gpkow, Vav2, Ranbp6, Met, Akap10, Cbll1, Dmwd, Kdsr, Dnajc17, Ly6m, Aamp, C1qbp, Ythdf1, Ttc9c, Rps15, Slfn14, Aurka, Tcaim, Cd2, Eif4ebp2,
Psmc1, Osgin1, Hook1, Cd5l, Dtymk, Zfp384, Dtx3, Itgb2l, Irak2, Btd, Zfp846, Slfn1, Hoxd8, D2hgdh, Pfkfb3, Pacrg, Dux, Msh2, Ap3b1, Rnf215, Ints12, Pld3, Kdm2b, Cpt1a, Sik3,
Nav2, Slc30a10, Dipk1c, Kiz, Hs2st1, Grin1, Retsat, Ighv5-9, Ncbp1, Srpk2, Stx17, Lrrfip1, Psmb4, Abhd17b, Zfp106, Gpat4, Elmod3, Mfsd2a, Trmt61a, Mmgt1, Dclre1a, Pomk, Ccr4, Rchy1, Laptm4b,
Gne, Ifi213, Dapk3, Taf3, Macrod1, Arhgap45, Ino80d, Rer1, Rbm12b2, Hmgn2, Akirin1, Slc8b1, Ndufb3, Arpc1a, Il5, Med26, Ifi35, Ablim1, Pard3, Mocs1, Rgs9, Mrm1, Ubald2, Ppp1r2, Inpp5f,
Tmem131l, Rab29, Atf6, Thap7, Ap1b1, 6430548M08Rik, Nbas, Madd, Nme6, Itpa, Fntb, Fau, Ogg1, Prkcq, Natd1, Elk4, Sema7a, Azin1, Uqcrfs1, Fam131a, Stx18, Nkx3-2, Ccm2, Trub2, Eaf1,
Pola1, Golga5, Rac2, Tcea2, Prkch, Plag1, Lgr4, Pald1, Litaf, Dynlt4, Morf4l1, Hars1, Ifnlr1, Dhdh, Dedd2, Dop1a, Cdc45, Trbj1-4, Arrb1, Ccdc82, Tk2, Gpbp1l1, Ccz1, Mau2, Egf,
Tmem68, Rit1, Tor1aip1, Hnrnpm, Dram2, Scfd2, Nadk2, Gng5, Hsd17b7, Sez6l2, Ctnnbl1, Usp45, Tbrg1, Rcn2, Slc30a7, Arhgef15, Kptn, Glod4, Cyld, Timm10, P2ry12, Tomm70a, Grhl1, Rnft2, Tmem200b,
Sirt3, Ddx47, Arsk, Ap4m1, Ksr1, Gm29609, Il2rg, Pycr2, Gria3, Rpusd1, Coro1b, Dolpp1, Wipi2, Orc5, Idh3g, Mettl1, Wdr33, Abcb7, Clec9a, Tpm4, Tom1, Cdkn2b, Morf4l2, Serpinb6b, Hfm1,
Hps3, Cyp27a1, Parpbp, Pfdn6, Slc4a2, Reps1, Mgat4b, Chtop, Tinf2, Gsto1, Arih1, 2510039O18Rik, Esco2, Chd5, Alms1, Nsmce2, Cox14, Orc4, Pikfyve, Hnrnpl, Casp6, Mrpl38, Rps15a, Nt5c2, Pex5,
Frmd4b, Stard5, Parl, Commd7, Mettl25, Tet2, Zfp516, Inpp5d, Neil2, Csnk2a1, Cnst, Fam241b, Sgo1, Fbxo30, Eml4, Adamts10, Il15ra, Vmp1, Macir, Dcun1d4, Trim56, Ift54, Wdr47, Plcb2, Lrp10,
Itpk1, Ago3, Ppp2cb, Vps28, Puf60, Il1rl1, Pank3, Cnksr3, Rrp15, Tmem67, Zic4, Stk3, Ugdh, Rbm26, Rapgef6, Atp11b, Gng10, Tusc3, Rundc3a, Pus10, Tsc22d1, Marchf6, Gpr171, Col8a2, Trmt13,
Dag1, Trim32, Lamtor1, Siral2, Bcl2l11, Zfc3h1, Zfp622, 2310061I04Rik, Pgk1, Il27ra, Med20, Ppwd1, H1f8, Zdhhc3, Hip1r, Lactb2, Cfap126, Hdac4, H2-Ob, Arhgap1, Sgce, Tlr9, Adgre5, Tnip2, Prpf3,
Slk, Sart3, Kat5, Atp6v0a1, Cog4, Mrps23, Xpo6, Dmac1, Trim9, Dbndd1, Rcan1, Zfand2b, Abl1, Dhx40, Rpe, Rad51, Rab24, Htr7, Hspbp1, Folr1, Serf2, Stoml2, Rwdd2a, Ubn2, Knop1,
Mtmr9, Rngtt, Stpg2, Cept1, Mmut, Cxcl9, Khk, Gask1b, Fkbp15, Nsmce3, Arl6, Psmd8, Idi1, Fam107b, Utp4, Vti1a, Dnajc13, Timmdc1, Gosr1, Ubac1, Abhd10, Abhd12, Ccdc167, Slc12a6, Cmc2,
Sf3a2, Gtpbp2, Isoc2a, Rbms2, Nek11, Dtnb, Phtf1, Naa15, Enkd1, Acp1, Spire2, Prag1, Kansl1, Six1, Ak9, Auh, Slc38a12, Med12l, Man2b2, Tmem9b, Sir2l1, Ggt7, Sdr39u1, Blm, Nsfl1c,
P2ry14, Ctu1, Hivep3, 2310022A10Rik, Bhlhb9, Cluh, Kbtbd11, Phldb1, Nkiras2, Ms4a7, Tap1, Pgap3, Pias2, Tufm, Dlgap5, Mettl21a, Myo7a, Ramac, Gem, Kpna7, Tbc1d24, Tfr2, Ipo5, Fez2, Zfp189,
Pkd1, Gm5113, Zfp128, Foxp1, Lamtor3, Mettl2, Ppp1r3e, Hexim1, Otud6b, Chil5, Ppp2r2d, Zfp518a, Kif18b, Mindy3, Pea15a, Mapk8, Polr3e, Cd200r4, Slc41a1, Dph7, Eaf2, Jmjd7, Syn2, Tspan4, Bcl2a1d,
Mrps10, Ldha, H3c1, Prorp, Pold4, Fnbp4, Slc38a1, Arhgap4, Nmd3, Fhl4, Plxnc1, Kifc5b, Cd84, Trnau1ap, Zfp583, Map1lc3a, Timd2, Nelfe, Elovl4, Inpp5e, Asl, Brwd1, Axdnd1, Spout1, Txnrd1,
Fancb, Mfsd8, Mknk2, Zfp426, Pno1, Casp4, Tollip, Spem2, Tmem185a, Mef2a, Nars1, Sufu, Zfp473, Clock, Klf16, 2310009B15Rik, Mapkapk3, Dhx38, Stk16, Golga1, Surf1, Prnp, Vrk1, Gnai2, Fcho2,
Slc17a8, Trappc10, Sh3bp5l, Polr3gl, Ndrg1, Rreb1, Pwp1, Pard6b, Ctnnb1, Glb1, Isca1, Coq8a, Cnn1, Pecam1, Eif4g1, Phc3, Wipf2, Gm20517, Kat6b, Med6, Mrpl45, Rab3il1, Kpnb1, Gch1, Nrf1,
Fam151b, Gcnt2, Chac1, Idnk, Rbm8a, Traf6, Rpl39, Slc25a38, Tmub2, Mrpl33, Mrps11, Slc10a3, Eif4g3, Tas1r1, Plrg1, Sdcbp2, Cdc42se1, Klrb1b, Tgds, Zfp953, Pou2af1, Gtpbp10, Insm1, Hprt1, Ubc,
Zbtb49, Spdl1, Acad11, Mtmr14, Mis18bp1, Cbx2, Csf3, Tspan5, Syt6, Gtf3c6, Erap1, Asrgl1, Ddx46, Tmem183a, Fam193a, Dglucy, Gak, Commd10, Drc8, Pms2, Cspp1, Mrps14, Wdr5, Denr, Commd2,
Lrrc14, Phospho2, Riok3, Nudt14, Faap20, Slc61a1, Cisd3, Ino80e, Cmtm6, Pomt1, Fen1, Tmem19, Selplg, Ttc1, Ginm1, Mtcp1, Nkrf, Bmal1, Abca7, Idh3a, Pcca, Cfap97, Gtpbp8, Pigo, Zfp287,
Mogat1, Ap3s2, Mob4, Cav1, Pex13, Crk, Rpl13, Eprs1, Ciz1, Epb41l1, Sec61a1, Cdr2, Erich1, Tpmt, Alg1, Lig1, Nhlrc3, Zfp865, Cmc1, Lars2, Rgs2, Slc3a2, Ift56, Alkbh8, Dpysl5,
Tubgcp5, Iars1, Pctp, Otud7b, Gabrr2, Lsm1, Tbl1xr1, Crot, Yipf5, Zgpat, Il17f, Edem3, Pnkp, Polr2f, Phf20, Copg2, Tapbpl, Ddb1, Gimap6, Camsap1, H4c1, Cyb5r4, Slc35b2, Mad2l1, Fam32a,
Mastl, Abtb3, Mnd1, Tmx4, Ehd1, Cd3e, Dnaaf4, Syngap1, Wbp11, Zscan29, Macrod2, Adprm, Ankrd24, Smdt1, Ciao3, Ikzf3, Atn1, Slc48a1, Rock1, Asph, Tlr4, Gpr174, Ccng2, H1f1, Gatd3a,
Icos, Ppp4r4, Zfhx2, Tmem223, Cenpl, Fam227b, Ntmt1, Fbxo47, Zfyve26, Psmd7, Kank2, Mrpl51, Hsd17b8, Btbd6, Sccpdh, Rnf43, Pigyl, Slc17a5, Ttpal, Rabepk, Nt5c3, Hgs, Ccl5, Bbs7, Heca,
Tmem53, Mndal, Cobll1, Med10, Akr1a1, Igkc, Saysd1, Npat, Ralgps2, Plaa, Lin7c, Prdx5, Trim68, Ppp1r8, Luc7l2, Cd81, Limk2, Nckap1, Pfkp, Polr3g, Ptpn13, Vkorc1, Chst3, Akap7, Btbd8,
Tgs1, Chchd2l2, Cyhr1, Tstd2, Hmg20a, Trappc14, Srsf11, Ighv6-3, Grk4, Fndc7, Map2k5, Trip4, Blvrb, Elmo1, Cyp4v3, S1pr1, Nup93, Actr5, Pcnx2, Clns1a, Crocc, Skap2, Slc36a1, Rhbdf2, Fmc1,
Plekhf1, Adnp, Ralgapb, Arhgap12, Gsn, Drc10, Ccne1, Ssb, Ncaph2, Il12rb2, Zfp746, Snw1, Ift80, Kifc2, Ctla2a, Pdia5, Rpap1, Cd226, Tmem126a, Actl6a, Fbxo4, Gmps, Cpsf3, Tbc1d2, Spsb1,
Brms1l, Prkab2, Trub1, Psmg2, Pak4, Spring1, Gdpgp1, Trpv3, Lclat1, Psmd2, Hipk3, Tm2d3, Nelfcd, Zfp26, Malsu1, Pkp3, Galt, Ppp3r1, Dusp6, Ifi202b, Ipo4, Pelo, Ldlrad3, Vars1, Kcnq4,
Cenpe, Ercc6l, Map3k3, Morc3, Il3ra, Gm28041, Lars1, Ccdc12, Zfp324, Gopc, Kdm4d, Klk1b11, Prxl2c, Pknox1, Sirt1, Smim14, Fastkd5, Ube2z, Aim2, Gng4, Efhc1, Ash2l, Sh3glb1, Elovl5, Tmem88,
Xpo1, Sfxn4, Lrrc8c, Ccdc33, Slc9d1, Lpxn, Itpkb, Rexo4, Rapgef3, Lrba, Tlr12, Zfp799, Emg1, 6430550D23Rik, Map4, Pcgf1, Agbl3, Alg8, Hace1, Ube2v2, Tmem117, Ate1, Plpp5, Slc66a1, Chuk,
Chd2, Clec4b2, Smarcal1, Ercc5, Gnb1, Calm2, Ndufb6, Bccip, Gm9958, Palb2, Psmb9, Stx11, Ssbp1, Rock2, Inhca, Ostc, Ncapg, Dvl3, Troap, Stx16, Ccdc137, Enpp4, Tspo, Rpl30, Trmt10a,
Kctd3, Bod1, Snrnp200, Etv1, Ccdc43, Polr2k, Med21, Lgals3, Nup188, Mrpl58, Lca5l, Poglut2, Mrps16, Scyl2, Rubcn, Il1a, Mthfsd, Micos10, Pradc1, Txn1, Csgalnact2, Slc25a44, Pigx, Utrn, Rubcnl,
Traj52, Cage1, Atxn7l2, Timcc, Syt2, St3gal4, Plekhb2, Rela, Snrnp27, Fam8a1, Zdhhc24, Hyou1, Bcl2l14, Rmdn1, Usp27x, Rab3d, Fancc, Wdr6, Tmem71, Mtnap1, Usp30, Zfp9, Ipp, Mak, Casp8,
Bmp1, Tbc1d16, Agpat4, Hbp1, Cep70, Dohh, Zfp941, Cd300lb, Fstl3, Picalm, Hif1an, Dcbld1, Trrap, Slc11a2, Bysl, Ctxn1, Dcaf17, Mrpl23, Atg5, Prpsap2, Pinx1, Vamp1, Pfdn4, Apool, Gm10719,
Sf1, Cox4i1, Zfp560, Ifrd1, Mast2, Ipo9, Hsf2bp, Klrk1, Slc39a1, Tmem268, Dnajc19, Lix1, Brap, Hsph1, Ing5, Arl2, Fbxl20, Tusc1, Pank1, Pgap2, Zfp101, Pla2g6, Ptcd3, Ntan1, Tcirg1,
Ppip5k2, Ccdc47, Pde4b, Csrp2, Rxylt1, Spata33, Irf7, Gemin4, Cox6c, Fbxo2, Naxd, Slc19a2, Slc31a2, Herc2, Serpinf1, Ankib1, Rara, Gzf1, Cyp46a1, Ccl6, Inka1, Mafa, Ssmem1, Celf6, Pax5,
Arap1, Slf2, Akirin2, Myo6, Coro6, Spg11, Eef2k, Rpgrip1l, Slu7, Prpf8, Spef1l, Entpd2, Tbc1d20, Errfi1, Slc38a6, Macf1, Smyd2, Cand2, Psmc2, Bzw1, Rprml, Sec24b, 2700049A03Rik, Alyref, Polr1b,
Slc35a2, Nol9, Hmgcl, Carf, Amacr, Golga4, Mospd1, Zfp850, Gsto2, Rbm38, Pick1, Slc67a1, Armc9, Tmed7, Aasdh, Prrc1, Dnaaf10, Ift25, Psmc6, Rnf207, Nol12, Mrps18c, Wdpcp, Brca1, Xaf1,
Cibar1, Npepps, Zfp866, Trappc8, Nat8f1, Fut7, Pnp, Atp6v0b, Gm49342, Pdk3, Thg1l, Cd63, Rraga, Zfpm1, Ube2j2, Metap1, Col13a1, Maea, Pdp2, Ppp2r5b, Pgap6, Batf3, Blmh, Adra1b, Tmem242,
Eri1, Tmem151a, Dennd1a, Anapc11, Tcea1, Sphk2, Ahcyl1, Gm21981, Ccdc150, Serbp1, Arf1, Vma21, Cd99l2, Pmpcb, Iars2, Mettl26, Thumpd1, Lhx5, Fam124b, Eno1, Rtf2, Rfxap, Homez, Usp3, Mapk9,
Rnf24, Zup1, Chpf, Gpx1, Fbxl19, Ric8a, Rbm43, Smim19, Baz2a, Fchsd1, Zkscan3, Gm10717, Nolc1, Acad9, Lhx6, Espn, Nt5dc1, Cct7, Tmem50a, Pcnx4, Dhx32, Ascc3, Ubxn8, Gpn3, Tceanc,
4833439L19Rik, Rars1, Tzmp1, Nipsnap2, Atosa, Tpx2, Invs, Rev1, Calhm6, Syp, Pmch, Edrf1, Zfp566, Ip6k1, Ppib, Senp5, Cap1, Ppp1r16b, Cryl1, Psmd13, Selenoi, Gga3, Elk3, Foxred1, Kif13b,
Dennd6a, Saxo2, Pmaip1, Taf8, Pbld2, Pcyox1, Srsf2, St7l, Chtf18, Mcoln1, Exoc1, Prmt3, Snip1, Rexo1, Afap1, Nagk, Srek1ip1, Zfp202, Gm21738, Tm2d2, Ppp2r5d, Nlrp3, Slc2a6, Tprg1l, Spag6
